Gene class: Gonadal differentiation
Species: Homo sapiens
Database: Human Protein Atlas

Genes (9):
TSPY8, TSPY10, ZFPM2, TSPY1, AMH, TSPY9, TSPY2, TSPY4, TSPY3
